Gene set: Chlorides
Species: Homo sapiens
Database: Harmonizome dataset CTD Gene-Chemical Interactions
Link: http://ctdbase.org/detail.go?type=chem&acc=D002712
Set type: chemical
Association: gene-chemical associations by manual literature curation
Measurement: association by literature curation

Genes (31):
ADRB2, BEST1, CFTR, CLCN1, CLCN2, F2RL1, GABRA1, GABRA2, GABRA4, GABRA6, GABRB2, GABRB3, GABRG2, GH1, GSTZ1, IGF1, ITGB1, SCNN1A, SCNN1B, SCNN1G, SCT, SLC12A1, SLC12A5, SLC22A12, SLC22A6,
SLC26A3, SLC26A4, SLC4A1, SLC4A2, SLC6A11, SLC9A2
